Juniperus ashei: curated Gene Ontology annotations
Source: UniProt-GOA
Evidence codes: IDA direct assay

pectate lyase activity (molecular function, GO:0030570)
- P81294 (Pectate lyase 1): enables, IDA PMID:20559000

pectin catabolic process (biological process, GO:0045490)
- P81294: involved in, IDA PMID:20559000
